microRNA set: S-adenosyl-L-methionine transmembrane transporter activity (GO:0000095)
Species: Homo sapiens
Database: miEAA, GO Annotations indirect mature

microRNAs (13):
hsa-miR-1301-3p hsa-miR-3160-5p hsa-miR-329-3p hsa-miR-342-3p hsa-miR-362-3p hsa-miR-377-3p hsa-miR-4660 hsa-miR-4768-5p hsa-miR-5047 hsa-miR-6809-3p hsa-miR-6833-3p hsa-miR-6873-3p hsa-miR-7156-3p
